# CHL-1

Organism: Homo sapiens
Source: Harmonizome dataset COSMIC Cell Line Gene CNV Profiles
Set type: cell line
Association: gene-cell line associations by copy number variation of gene across cell lines
Measurement: copy number variation by microarray

High copy number (60):
- CXADRP3 (CXADR pseudogene 3)
- MC2R (melanocortin 2 receptor)
- SLC15A5 (solute carrier family 15 member 5)
- DERA (deoxyribose-phosphate aldolase)
- LMO3 (LIM domain only 3)
- MIR4325 (microRNA 4325)
- RBM38 (RNA binding motif protein 38)
- SPO11 (SPO11 initiator of meiotic double strand breaks)
- TMEM191B (transmembrane protein 191B)
- RIMBP3 (RIMS binding protein 3)
- PI4KAP1 (phosphatidylinositol 4-kinase alpha pseudogene 1)
- RAE1 (ribonucleic acid export 1)
- MTRNR2L3 (MT-RNR2 like 3 (pseudogene))
- DGCR6L (DiGeorge syndrome critical region gene 6 like)
- USP41P (ubiquitin specific peptidase 41, pseudogene)
- BMP7 (bone morphogenetic protein 7)
- PCK1 (phosphoenolpyruvate carboxykinase 1)
- MIR5095
- MIR4532
- CTCFL (CCCTC-binding factor like)
- ZBP1 (Z-DNA binding protein 1)
- CIMIP1 (ciliary microtubule inner protein 1)
- GGT2P (gamma-glutamyltransferase 2, pseudogene)
- POM121L7P (POM121 transmembrane nucleoporin like 7 pseudogene)
- PMEPA1 (prostate transmembrane protein, androgen induced 1)
- ZNF74 (zinc finger protein 74)
- SCARF2 (scavenger receptor class F member 2)
- KLHL22 (kelch like family member 22)
- MED15 (mediator complex subunit 15)
- PPP4R1L (protein phosphatase 4 regulatory subunit 1 like (pseudogene))
- BCRP2 (BCR pseudogene 2)
- P2RX6P (purinergic receptor P2X 6 pseudogene)
- SNAP29 (synaptosome associated protein 29)
- TMEM191A (transmembrane protein 191A (pseudogene))
- POM121L4P (POM121 transmembrane nucleoporin like 4, pseudogene)
- PI4KA (phosphatidylinositol 4-kinase alpha)
- SLC7A4 (solute carrier family 7 member 4)
- SERPIND1 (serpin family D member 1)
- CRKL (CRK like proto-oncogene, adaptor protein)
- THAP7 (THAP domain containing 7)
- LZTR1 (leucine zipper like post translational regulator 1)
- THAP7-AS1 (THAP7 antisense RNA 1)
- LRRC74BNL (LRRC74B N-terminal like)
- AIFM3 (AIF family member 3)
- P2RX6 (purinergic receptor P2X 6)
- LOC644669
- ANKRD30B (ankyrin repeat domain 30B)
- POTEC (POTE ankyrin domain family member C)
- MIR3156-2 (microRNA 3156-2)
- MGST1 (microsomal glutathione S-transferase 1)
- DDX11-AS1 (DDX11 antisense RNA 1)
- TSPAN11 (tetraspanin 11)
- DDX11 (DEAD/H-box helicase 11)
- SINHCAF (SIN3-HDAC complex associated factor)
- OVOS2P (ovostatin 2, pseudogene)
- FLJ13224 (uncharacterized LOC79857)
- LINC00941 (long independently transcribed non-coding RNA 941)
- SNORA75 (small nucleolar RNA, H/ACA box 75)
- IPO8 (importin 8)
- CAPRIN2 (caprin family member 2)
